Human alphaherpesvirus 2 membrane protein UL45 (gene: UL45)
Homo sapiens, Enrichr library Virus-Host PPI P-HIPSTer 2020

Set type: human proteins that interact, or are predicted to interact, with a virus or viral protein
Resource: http://phipster.org/

Genes (45):
EVL KLRG1 VARS1 SFN YWHAE DTX3 DAAM1 CLEC9A MRC1 SRPK2 PSMD4 YWHAZ SRC CD8A EP300 CD302 PDE4D ARHGEF11 B2M YWHAG HSPA5 VCAM1 MEX3C DIAPH1 APP
GRB2 ITGA4 EZR CLEC17A YWHAB YWHAH ARHGEF4 FASLG AHCY WASF1 YWHAQ CLEC5A BAG3 FN1 VAV1 VCAN PLA2R1 FMNL1 EGFR CD207
